# immunodeficiency with hyper-IgM type 2

Organism: Homo sapiens
Source: Alliance of Genome Resources disease annotations
Evidence codes: IAGP association of genotype and phenotype; IEA electronic annotation

A hyper IgM syndrome that is characterized by normal or elevated serum IgM levels with absence of IgG, IgA, and IgE, resulting in a profound susceptibility to bacterial infections that has material basis in homozygous or compound heterozygous mutation in the AICDA gene on chromosome 12p13.

Associated genes (1):
- AICDA (activation induced cytidine deaminase): implicated, IAGP | implicated via orthology, IEA based on Aicda (Mmu)

Identifier: DOID:0060758
Synonyms: activation-induced cytidine deaminase deficiency; AID deficiency; HIGM2; HIGM2 syndrome; hyper IgM immunodeficiency syndrome type 2; hyper IgM syndrome 2
Parent terms: is a autosomal recessive disease; is a hyper IgM syndrome; is a Hypergammaglobulinemia
